# abnormal proximal convoluted tubule morphology

Organism: Mus musculus
Source: Mouse Genome Informatics, Mammalian Phenotype annotations of single-gene genotypes

any structural anomaly of the convoluted portion of the duct system of the nephron that extends from the renal glomerular capsule in the kidney cortex into the kidney medulla where it joins the loop of Henle; fluid entering the proximal convoluted tubule is reabsorbed into the peritubular capillaries, including approximately two-thirds of the filtered salt and water and all filtered organic solutes; the most distinctive characteristic of the proximal tubule is its brush border (or striated border), not found in the distal convoluted tubule

Genes whose perturbation gives this phenotype (54):
- Cdh4 (cadherin 4): Cdh4<tm1Semb>/Cdh4<tm1Semb> PMID:11839813
- Tet2 (tet methylcytosine dioxygenase 2): Tet2<Gt(Ayu17-449)Imeg>/Tet2<Gt(Ayu17-449)Imeg> PMID:18288583
- Hpx (hemopexin): Hpx<tm1Altr>/Hpx<tm1Altr> PMID:10572107
- Prickle1 (prickle planar cell polarity protein 1): Prickle1<tm1.2Asw>/Prickle1<tm1.2Asw> PMID:25190059
- Lrp2 (low density lipoprotein receptor-related protein 2): Lrp2<tm1Her>/Lrp2<tm1Her> PMID:10514418
- Col18a1 (collagen, type XVIII, alpha 1): Col18a1<tm1Hms>/Col18a1<tm1Hms> PMID:21193414; Col18a1<tm1Pih>/Col18a1<tm1Pih> PMID:21193414; Col18a1<tm1Hms>/Col18a1<tm1Hms> PMID:15254016
- Col4a1 (collagen, type IV, alpha 1): Col4a1<tm1.1Ics>/Col4a1<tm1.1Ics> PMID:26260163; Col4a1<tm1.1Ics>/Col4a1<+> PMID:26260163
- Bcr (BCR activator of RhoGEF and GTPase): Bcr<tm1Hkp>/Bcr<tm1Hkp> PMID:7889565
- Lgmn (legumain): Lgmn<tm1Cptr>/Lgmn<tm1Cptr> PMID:21292981
- Hp (haptoglobin): Hp<tm1Alev>/Hp<tm1Alev> PMID:19176700
- Rpgrip1l (Rpgrip1-like): Rpgrip1l<tm1Urt>/Rpgrip1l<tm1Urt> PMID:17558409
- Bdkrb2 (bradykinin receptor, beta 2): Bdkrb2<tm1Jfh>/Bdkrb2<tm1Jfh> PMID:17452647
- Klf1 (Kruppel-like transcription factor 1 (erythroid)): Klf1<Nan>/Klf1<+>
- Tcf21 (transcription factor 21): Tcf21<tm1Jrt>/Tcf21<tm1Jrt> PMID:10572052
- Ptgs2 (prostaglandin-endoperoxide synthase 2): Ptgs2<tm1Jed>/Ptgs2<tm1Jed> PMID:11115063; Ptgs2<tm1Unc>/Ptgs2<tm1Unc> PMID:11115063
- Bcs1l (BCS1 homolog, ubiquinol-cytochrome c reductase complex chaperone): Bcs1l<tm1.1Levp>/Bcs1l<tm1.1Levp> PMID:21274865
- Hgsnat (heparan-alpha-glucosaminide N-acetyltransferase): Hgsnat<tm1a(EUCOMM)Wtsi>/Hgsnat<tm1a(EUCOMM)Wtsi> PMID:27491071
- Neil1 (nei endonuclease VIII-like 1 (E. coli)): Neil1<tm1Rsld>/Neil1<tm1Rsld> PMID:16446448
- Dkc1 (dyskeratosis congenita 1, dyskerin): Dkc1<tm1Ppp>/Y PMID:12522253
- Slc7a7 (solute carrier family 7 (cationic amino acid transporter, y+ system), member 7): Slc7a7<em1Lbu>/Slc7a7<em1Lbu> PMID:32504080
- Mxi1 (MAX interactor 1, dimerization protein): Mxi1<tm1Rdp>/Mxi1<tm1Rdp> PMID:9624006
- Os (oligosyndactylism): Os/Os<+> PMID:8430831
- Aqp11 (aquaporin 11): Aqp11<tm1Lex>/Aqp11<tm1Lex> PMID:16107722; Aqp11<sjds>/Aqp11<sjds> PMID:18701606
- Aprt (adenine phosphoribosyl transferase): Aprt<tm1Dwm>/Aprt<tm1Dwm> PMID:8864750
- Ctbs (chitobiase): Ctbs<tm1Tbec>/Ctbs<tm1Tbec> PMID:22465033
- Slc19a3 (solute carrier family 19, member 3): Slc19a3<tm1Said>/Slc19a3<tm1Said> PMID:19879271
- Lrrk2 (leucine-rich repeat kinase 2): Lrrk2<tm1.2Npa>/Lrrk2<tm1.2Npa> PMID:21828077; Lrrk2<tm2.1Npa>/Lrrk2<tm2.1Npa> PMID:21828077
- Grm1 (glutamate receptor, metabotropic 1): Grm1<crv4>/Grm1<crv4> PMID:21356376
- Itga3 (integrin alpha 3): Itga3<tm1Jak>/Itga3<tm1Jak> PMID:8951069
- Cd151 (CD151 antigen): Cd151<tm1Nki>/Cd151<tm1Nki> PMID:17015618
- Tns1 (tensin 1): Tns1<tm1Efu>/Tns1<tm1Efu> PMID:9087448
- Uros (uroporphyrinogen III synthase): Uros<tm1Cged>/Uros<tm1Cged> PMID:16314073
- Ap3b1 (adaptor-related protein complex 3, beta 1 subunit): Ap3b1<pe>/Ap3b1<pe> PMID:115747
- C1galt1 (core 1 synthase, glycoprotein-N-acetylgalactosamine 3-beta-galactosyltransferase, 1): C1galt1<ptl1>/C1galt1<ptl1> PMID:17062753
- Bloc1s5 (biogenesis of lysosomal organelles complex-1, subunit 5, muted): Bloc1s5<mu>/Bloc1s5<mu> PMID:1912584
- Ap3d1 (adaptor-related protein complex 3, delta 1 subunit): Ap3d1<mh>/Ap3d1<mh> PMID:1912584
- Pmm2 (phosphomannomutase 2): Pmm2<tm1.1Jins>/Pmm2<tm2.1Jins> PMID:27053713
- Hells (helicase, lymphoid specific): Hells<tm1Kmu>/Hells<tm1Kmu> PMID:11325543
- Alms1 (ALMS1, centrosome and basal body associated): Alms1<L2131X>/Alms1<L2131X> PMID:17206865
- Nphs2 (nephrosis 2, podocin): Nphs2<tm2.1Antc>/Nphs2<tm2.1Antc> PMID:18288100
- Nos3 (nitric oxide synthase 3, endothelial cell): Nos3<tm1Unc>/Nos3<tm1Unc> PMID:17200185
- Whamm (WAS protein homolog associated with actin, golgi membranes and microtubules): Whamm<tm1b(KOMP)Wtsi>/Whamm<tm1b(KOMP)Wtsi> PMID:38598293
- Vegfa (vascular endothelial growth factor A): Vegfa<tm1Pec>/Vegfa<tm1Pec> PMID:12039984
- Pkhd1 (polycystic kidney and hepatic disease 1): Pkhd1<tm1Cjwa>/Pkhd1<tm1Cjwa> PMID:17519956
- Igk (immunoglobulin kappa chain complex): Igk<tm1.1Cog>/Igk<tm1.1Cog> PMID:16543471; Igk<tm1.1Cog>/Igk<tm1.2Cog> PMID:16543471
- Galnt11 (polypeptide N-acetylgalactosaminyltransferase 11): Galnt11<tm1Kgth>/Galnt11<tm1Kgth> PMID:31740596
- Umod (uromodulin): Umod<em1Duf>/Umod<+> PMID:28990932
- Mmut (methylmalonyl-Coenzyme A mutase): Mmut<tm1Cpv>/Mmut<tm1Cpv> PMID:19088183
- Cr1l (complement C3b/C4b receptor 1 like): Cr1l<tm1Hmo>/Cr1l<+> PMID:16444293
- Hexb (hexosaminidase B): Hexb<tm1Rlp>/Hexb<tm1Rlp> PMID:7550345
- Myo1e (myosin IE): Myo1e<tm1.1Flv>/Myo1e<tm1.1Flv> PMID:19005011
- Golm1 (golgi membrane protein 1): Golm1<Gt(KST273)Byg>/Golm1<Gt(KST273)Byg> PMID:18830387
- Sall1 (spalt like transcription factor 1): Sall1<tm1Ryn>/Sall1<tm1Ryn> PMID:11688560; Sall1<tm2Ryn>/Sall1<tm2Ryn> PMID:11688560
- Neu1 (neuraminidase 1): Neu1<a>/Neu1<a> PMID:19217813

Further genes annotated to more specific terms (24):
Adm2, Arhgap35, Bcl2, Br, Clec2h, Crb3, Dzip1l, Fgfr2, Gadd45a, Hmox1, Ift88, Invs, Kirrel1, Mep1a, Mep1b, Nek8, Nphs1, Pkd1, Pkd2, Ren1, Rrm2b, Tfap2b, Tlr4, Wwtr1

Identifier: MP:0004756
Synonyms: abnormal proximal kidney tubule; abnormal proximal renal tubule; abnormal proximal tubule
Parent terms: is a abnormal renal tubule morphology
Child terms with annotated genes: dilated proximal convoluted tubule (24); abnormal proximal convoluted tubule brush border morphology (18)
